DNA ligase (ATP) activity
Drosophila melanogaster, Gene Ontology annotations

Catalysis of the reaction: ATP + deoxyribonucleotide(n) + deoxyribonucleotide(m) = AMP + diphosphate + deoxyribonucleotide(n+m).

Identifier: GO:0003910
Parent terms: is a DNA ligase activity
Aspect: molecular function
Evidence codes: IBA biological aspect of ancestor; IDA direct assay; IEA electronic annotation; ISS sequence or structural similarity

Genes annotated directly (3):
- DNAlig4 (DNA ligase 4): enables, IEA; IBA; ISS PMID:14704177
- DNAlig3 (DNA ligase 3): enables, IEA; IBA
- DNAlig1 (DNA ligase 1): enables, IDA PMID:3090038; IDA PMID:3104089; IEA; IBA
